tail bend angle variant
Caenorhabditis elegans, WormBase phenotype annotations

Any variation in the extent of the maximum flex of the most posterior portion of the animal compared to control animals.

Identifier: WBPhenotype:0002288
Parent terms: is a tail movement variant
Child terms with annotated genes: tail bend angle increased (83); tail bend angle decreased (55)

Genes whose perturbation gives this phenotype (159):
- flp-20 (FMRF-Like Peptide): (allele) WBPaper00043908
- egl-12: (allele) WBPaper00043908
- unc-79: (allele) WBPaper00043908
- asic-2: (allele) WBPaper00043908
- unc-3: (allele) WBPaper00043908
- egl-15: (allele) WBPaper00043908
- ins-4: (allele) WBPaper00043908
- ins-22: (allele) WBPaper00043908
- nlp-15: (allele) WBPaper00043908
- Y39B6A.87: (allele) WBPaper00043908
- ZK1290.18: (allele) WBPaper00043908
- trp-4: (allele) WBPaper00043908
- gpb-2: (allele) WBPaper00043908
- ins-3 (putative insulin-like peptide beta-type 3): (allele) WBPaper00043908
- unc-116: (allele) WBPaper00043908
- ocr-4: (allele) WBPaper00043908
- sem-4: (allele) WBPaper00043908
- unc-63: (allele) WBPaper00043908
- egl-20: (allele) WBPaper00043908
- flp-17: (allele) WBPaper00043908
- sma-2: (allele) WBPaper00043908
- gpa-13: (allele) WBPaper00043908
- gpa-7: (allele) WBPaper00043908
- unc-2: (allele) WBPaper00043908
- unc-16 (JNK-interacting protein): (allele) WBPaper00043908
- asp-9: (allele) WBPaper00043908
- syg-2: (allele) WBPaper00043908
- egl-50: (allele) WBPaper00043908
- egl-47: (allele) WBPaper00043908
- 21ur-14233: (allele) WBPaper00043908
- egl-1: (allele) WBPaper00043908
- egl-4: (allele) WBPaper00043908
- unc-68: (allele) WBPaper00043908
- dop-3: (allele) WBPaper00043908
- unc-10: (allele) WBPaper00043908
- unc-77: (allele) WBPaper00043908
- goa-1: (allele) WBPaper00043908
- unc-4: (allele) WBPaper00043908
- tdc-1: (allele) WBPaper00043908
- lev-1: (allele) WBPaper00043908
- egl-8: (allele) WBPaper00043908
- C27H5.10: (allele) WBPaper00043908
- trpa-2: (allele) WBPaper00043908
- gpa-16: (allele) WBPaper00043908
- egl-31: (allele) WBPaper00043908
- npr-10: (allele) WBPaper00043908
- C27H5.9: (allele) WBPaper00043908
- gpa-3: (allele) WBPaper00043908
- egl-49: (allele) WBPaper00043908
- unc-89: (allele) WBPaper00043908
- flr-1: (allele) WBPaper00043908
- pdl-1: (allele) WBPaper00043908
- egl-21: (allele) WBPaper00043908
- npr-8: (allele) WBPaper00043908
- unc-55: (allele) WBPaper00043908
- daf-3: (allele) WBPaper00043908
- npr-3: (allele) WBPaper00043908
- nlp-12: (allele) WBPaper00043908
- snf-11: (allele) WBPaper00043908
- npr-12: (allele) WBPaper00043908
- unc-75: (allele) WBPaper00043908
- gpa-4: (allele) WBPaper00043908
- dop-4: (allele) WBPaper00043908
- unc-103: (allele) WBPaper00043908
- ins-2: (allele) WBPaper00043908
- egl-9 (Hypoxia-inducible factor prolyl hydroxylase): (allele) WBPaper00043908
- acr-7: (allele) WBPaper00043908
- snf-9: (allele) WBPaper00043908
- unc-42: (allele) WBPaper00043908
- unc-69: (allele) WBPaper00043908
- flp-12: (allele) WBPaper00043908
- T10A3.2 (ncRNA): (allele) WBPaper00043908
- unc-26: (allele) WBPaper00043908
- unc-1: (allele) WBPaper00043908
- C15C8.8: (allele) WBPaper00043908
- C02D4.9: (allele) WBPaper00043908
- unc-37: (allele) WBPaper00043908
- unc-101: (allele) WBPaper00043908
- trpl-2: (allele) WBPaper00043908
- cat-2: (allele) WBPaper00043908
- scc-2: (allele) WBPaper00043908
- del-7: (allele) WBPaper00043908
- egl-30: (allele) WBPaper00043908
- sng-1: (allele) WBPaper00043908
- jnk-1: (allele) WBPaper00043908
- 21ur-11728: (allele) WBPaper00043908
- egl-6: (allele) WBPaper00043908
- unc-104: (allele) WBPaper00043908
- sup-9: (allele) WBPaper00043908
- gpa-12: (allele) WBPaper00043908
- egl-46: (allele) WBPaper00043908
- unc-44: (allele) WBPaper00043908
- snf-5: (allele) WBPaper00043908
- dop-1: (allele) WBPaper00043908
- unc-7: (allele) WBPaper00043908
- unc-30: (allele) WBPaper00043908
- T14B1.1: (allele) WBPaper00043908
- C01G10.20: (allele) WBPaper00043908
- vab-7: (allele) WBPaper00043908
- egl-7: (allele) WBPaper00043908
- acd-5: (allele) WBPaper00043908
- egl-36: (allele) WBPaper00043908
- C25D7.19: (allele) WBPaper00043908
- egl-40: (allele) WBPaper00043908
- egl-11: (allele) WBPaper00043908
- snf-6 (Sodium-dependent acetylcholine transporter): (allele) WBPaper00043908
- acr-11: (allele) WBPaper00043908
- nlp-14 (Neuropeptide-Like Protein): (allele) WBPaper00043908
- gpc-1: (allele) WBPaper00043908
- nlp-20: (allele) WBPaper00043908
- unc-118: (allele) WBPaper00043908
- unc-14: (allele) WBPaper00043908
- npr-1 (Neuropeptide receptor npr-1): (allele) WBPaper00043908
- egl-13: (allele) WBPaper00043908
- mec-10: (allele) WBPaper00043908
- gpa-6 (Guanine nucleotide-binding protein alpha-6 subunit): (allele) WBPaper00043908
- trpl-5: (allele) WBPaper00043908
- flp-18: (allele) WBPaper00043908
- mod-5: (allele) WBPaper00043908
- ins-15: (allele) WBPaper00043908
- daf-7: (allele) WBPaper00043908
- unc-86: (allele) WBPaper00043908
- egl-44: (allele) WBPaper00043908
- unc-115: (allele) WBPaper00043908
- nhr-95: (allele) WBPaper00043908
- trpa-1: (allele) WBPaper00043908
- osm-9: (allele) WBPaper00043908
- nca-2: (allele) WBPaper00043908
- C15C8.6: (allele) WBPaper00043908
- cat-4: (allele) WBPaper00043908
- unc-8: (allele) WBPaper00043908
- ins-28 (INSulin related): (allele) WBPaper00043908
- nlp-8: (allele) WBPaper00043908
- egl-19: (allele) WBPaper00043908
- gpa-11 (Guanine nucleotide-binding protein alpha-11 subunit): (allele) WBPaper00043908
- rab-3: (allele) WBPaper00043908
- ser-2: (allele) WBPaper00043908
- npr-9: (allele) WBPaper00043908
- unc-76: (allele) WBPaper00043908
- tph-1: (allele) WBPaper00043908
- trp-2 (Transient receptor ion channel domain-containing protein): (allele) WBPaper00043908
- delm-1: (allele) WBPaper00043908
- unc-34: (allele) WBPaper00043908
- unc-38 (Acetylcholine receptor subunit alpha-type unc-38): (allele) WBPaper00043908
- unc-127: (allele) WBPaper00043908
- ins-30: (allele) WBPaper00043908
- acr-6: (allele) WBPaper00043908
- T10A3.5: (allele) WBPaper00043908
- unc-60: (allele) WBPaper00043908
- acc-4: (allele) WBPaper00043908
- F53F10.9: (allele) WBPaper00043908
- unc-32: (allele) WBPaper00043908
- acr-9: (allele) WBPaper00043908
- unc-9: (allele) WBPaper00043908
- nlp-1: (allele) WBPaper00043908
- egl-28: (allele) WBPaper00043908
- nlp-3: (allele) WBPaper00043908
- unc-108: (allele) WBPaper00043908
- gon-2: (allele) WBPaper00043908

Further genes annotated to more specific terms (130):
21ur-13027, 21ur-14100, 21ur-2262, 21ur-4260, 21ur-4646, 21ur-5158, 21ur-7268, 21ur-8078, acr-10, acr-15, acr-18, acr-19, acr-2, acr-23, acr-3, apb-1, asic-1, bas-1, basl-1, C29E6.8, C38D9.2, daf-5, dat-1, del-4, del-9,
delm-2, dnc-1, dop-2, dpy-20, eat-16, egg-5, egl-10, egl-14, egl-17, egl-18, egl-23, egl-24, egl-27, egl-32, egl-33, egl-37, egl-42, egl-5, ets-10, F54E4.4, F55A8.7, flp-10, flp-11, flp-13, flp-16,
flp-19, flp-21, flp-25, flp-28, flp-3, flp-33, flp-6, flp-9, gar-2, gld-1, gly-2, gpa-1, gpa-10, gpa-14, gpa-15, gpa-17, gpa-2, gpa-5, gpa-8, gpa-9, hcf-1, ins-11, ins-16, ins-18, ins-25,
ins-27, ins-31, ins-35, K11G12.9, lin-39, lon-2, M01A10.7, mir-124, mod-1, nlp-17, nlp-18, nlp-2, npr-11, npr-2, npr-20, npr-5, ocr-3, ocrl-1, odr-3, pkc-1, pmk-1, ric-19, ser-4, ser-5, ser-7,
sma-3, snf-1, snf-2, snf-4, snf-7, srp-8, syg-1, T01B6.1, T19A6.1, T19C4.12, T19C4.17, T19C4.19, T19C4.5, T19C4.t1, tbh-1, tom-1, trp-1, tyra-2, tyra-3, unc-105, unc-122, unc-18, unc-29, unc-31, unc-40,
unc-80, unc-98, W07E11.1, ZK1010.t1, zyg-9
